fibrochondrogenesis
Homo sapiens, DISEASES (Jensen lab), knowledge channel; confidence from 1 to 5

An osteochondrodysplasia that is characterized by shortened long bones in the arms and legs that are unusually wide at the ends, flattened vertebrae with a characteristic pinched or pear shape, and a very narrow chest in infants with short, wide ribs and a round and prominent abdomen.

Identifier: DOID:0060465
Parent terms: is a osteochondrodysplasia; is a Facies; is a Multiple Abnormalities; is a Dwarfism

Genes annotated directly (2):
- COL11A1 (collagen type XI alpha 1 chain): confidence 5, MedlinePlus
- COL11A2 (collagen type XI alpha 2 chain): confidence 5, MedlinePlus
